Organism: Homo sapiens
Source: Harmonizome dataset HMDB Metabolites of Enzymes
Set type: metabolite
Association: protein-metabolite associations by manual literature curation
Measurement: association by literature curation

Genes (34):
- SLC27A1 (solute carrier family 27 member 1)
- LIPF (lipase F, gastric type)
- LPL (lipoprotein lipase)
- MTTP (microsomal triglyceride transfer protein)
- MOGAT2 (monoacylglycerol O-acyltransferase 2)
- APOA1 (apolipoprotein A1)
- PNPLA4 (patatin like domain 4, phospholipase and triacylglycerol lipase)
- LIPE (lipase E, hormone sensitive type)
- CES1 (carboxylesterase 1)
- DGAT1 (diacylglycerol O-acyltransferase 1)
- CPT1A (carnitine palmitoyltransferase 1A)
- APOB (apolipoprotein B)
- APOE (apolipoprotein E)
- APOA5 (apolipoprotein A5)
- PNLIPRP2 (pancreatic lipase related protein 2 (gene/pseudogene))
- PLB1 (phospholipase B1)
- MOGAT1 (monoacylglycerol O-acyltransferase 1)
- LIPA (lipase A, lysosomal acid type)
- PNPLA3 (patatin like domain 3, 1-acylglycerol-3-phosphate O-acyltransferase)
- PNLIPRP1 (pancreatic lipase related protein 1)
- MGLL (monoglyceride lipase)
- CPT2 (carnitine palmitoyltransferase 2)
- DGAT2 (diacylglycerol O-acyltransferase 2)
- APOC3 (apolipoprotein C3)
- CD36 (CD36 molecule (CD36 blood group))
- LIPG (lipase G, endothelial type)
- CEL (carboxyl ester lipase)
- CETP (cholesteryl ester transfer protein)
- LIPC (lipase C, hepatic type)
- PNLIP (pancreatic lipase)
- CPT1B (carnitine palmitoyltransferase 1B)
- MOGAT3 (monoacylglycerol O-acyltransferase 3)
- APOA4 (apolipoprotein A4)
- P4HB (prolyl 4-hydroxylase subunit beta)

Gene list: TG(18:0/22:2(13Z,16Z)/22:1(13Z))
Link: http://www.hmdb.ca/metabolites/HMDB45218
